Disease: Parkinson Disease
Organism: Homo sapiens
Source: DisGeNET, curated associations
Class: Disease or Syndrome
UMLS: C0030567

Associated genes (85):
- SNCA (synuclein alpha): score 0.70; CTD; 29 papers
- DDC (dopa decarboxylase): score 0.60; CTD; 2 papers
- DRD2 (dopamine receptor D2): score 0.60; CTD; 1 papers
- MAOB (monoamine oxidase B): score 0.60; CTD; 1 papers
- PRKN (parkin RBR E3 ubiquitin protein ligase): score 0.60; CTD; 13 papers
- SLC18A2 (solute carrier family 18 member A2): score 0.60; CTD; 1 papers
- TH (tyrosine hydroxylase): score 0.60; CTD; 1 papers
- PARK7 (Parkinsonism associated deglycase): score 0.60; CTD; 9 papers
- ATP13A2 (ATPase cation transporting 13A2): score 0.60; CTD, GENOMICS_ENGLAND; 4 papers
- PINK1 (PTEN induced kinase 1): score 0.60; CTD; 5 papers
- DRD1 (dopamine receptor D1): score 0.57; CTD; 1 papers
- IGF1R (insulin like growth factor 1 receptor): score 0.51; CTD; 1 papers
- BST1 (bone marrow stromal cell antigen 1): score 0.50; CTD; 1 papers
- GAK (cyclin G associated kinase): score 0.50; CTD; 1 papers
- GBA1 (glucosylceramidase beta 1): score 0.50; CTD; 2 papers
- MAPT (microtubule associated protein tau): score 0.50; CTD; 2 papers
- LRRK2 (leucine rich repeat kinase 2): score 0.50; CTD; 11 papers
- HLA-DRA (major histocompatibility complex, class II, DR alpha): score 0.48; CTD; 1 papers
- BDNF (brain derived neurotrophic factor): score 0.40; CTD; 1 papers
- CP (ceruloplasmin): score 0.40; CTD; 2 papers
- CYP2D6 (cytochrome P450 family 2 subfamily D member 6 (gene/pseudogene)): score 0.40; CTD; 2 papers
- GDNF (glial cell derived neurotrophic factor): score 0.40; CTD; 2 papers
- GFAP (glial fibrillary acidic protein): score 0.40; CTD; 1 papers
- GSTM1 (glutathione S-transferase mu 1): score 0.40; CTD; 1 papers
- HFE (homeostatic iron regulator): score 0.40; CTD; 1 papers
- HMOX1 (heme oxygenase 1): score 0.40; CTD; 1 papers
- HSPA9 (heat shock protein family A (Hsp70) member 9): score 0.40; CTD; 1 papers
- IL6 (interleukin 6): score 0.40; CTD; 1 papers
- MAOA (monoamine oxidase A): score 0.40; CTD; 1 papers
- MTHFR (methylenetetrahydrofolate reductase): score 0.40; CTD; 1 papers
- NOS1 (nitric oxide synthase 1): score 0.40; CTD; 1 papers
- ABCB1 (ATP binding cassette subfamily B member 1): score 0.40; CTD; 1 papers
- SLC6A3 (solute carrier family 6 member 3): score 0.40; CTD; 4 papers
- SOD1 (superoxide dismutase 1): score 0.40; CTD; 3 papers
- SOD2 (superoxide dismutase 2): score 0.40; CTD; 3 papers
- TNF (tumor necrosis factor): score 0.40; CTD; 1 papers
- DNM1L (dynamin 1L): score 0.40; CTD; 1 papers
- PPARGC1A (PPARG coactivator 1 alpha): score 0.40; CTD; 1 papers
- TMEM230 (transmembrane protein 230): score 0.40; CTD; 1 papers
- VPS35 (VPS35 retromer complex component): score 0.40; CTD; 1 papers
- PARK16 (Parkinson disease 16 (susceptibility)): score 0.40; CTD; 2 papers
- GSTP1 (glutathione S-transferase pi 1): score 0.38; CTD; 2 papers
- DDIT4 (DNA damage inducible transcript 4): score 0.38; CTD; 1 papers
- CYP2E1 (cytochrome P450 family 2 subfamily E member 1): score 0.37; CTD; 1 papers
- MAP3K5 (mitogen-activated protein kinase kinase kinase 5): score 0.36; CTD; 1 papers
- NGF (nerve growth factor): score 0.36; CTD; 1 papers
- AIF1 (allograft inflammatory factor 1): score 0.34; CTD; 1 papers
- NQO1 (NAD(P)H quinone dehydrogenase 1): score 0.34; CTD; 1 papers
- GSTA4 (glutathione S-transferase alpha 4): score 0.33; CTD; 1 papers
- IGF2 (insulin like growth factor 2): score 0.33; CTD; 1 papers
- TRPM2 (transient receptor potential cation channel subfamily M member 2): score 0.33; CTD; 1 papers
- HLA-DRB5 (major histocompatibility complex, class II, DR beta 5): score 0.32; CTD; 1 papers
- IGF2R (insulin like growth factor 2 receptor): score 0.32; CTD; 1 papers
- INS (insulin): score 0.32; CTD; 1 papers
- ENO2 (enolase 2): score 0.31; CTD; 1 papers
- FBP1 (fructose-bisphosphatase 1): score 0.31; CTD; 1 papers
- FCER2 (Fc epsilon receptor II): score 0.31; CTD; 1 papers
- GPX1 (glutathione peroxidase 1): score 0.31; CTD; 1 papers
- HGF (hepatocyte growth factor): score 0.31; CTD; 1 papers
- HSPA1A (heat shock protein family A (Hsp70) member 1A): score 0.31; CTD; 1 papers
- INSR (insulin receptor): score 0.31; CTD; 1 papers
- MAG (myelin associated glycoprotein): score 0.31; CTD; 1 papers
- MTA1 (metastasis associated 1): score 0.31; CTD; 1 papers
- BAG5 (BAG cochaperone 5): score 0.31; CTD; 1 papers
- TCL1B (TCL1 family AKT coactivator B): score 0.31; CTD; 1 papers
- MIR181C (microRNA 181c): score 0.31; CTD; 1 papers
- ADARB2 (adenosine deaminase RNA specific B2 (inactive)): score 0.30; CTD; 1 papers
- COL19A1 (collagen type XIX alpha 1 chain): score 0.30; CTD; 1 papers
- EDN1 (endothelin 1): score 0.30; CTD; 1 papers
- FGB (fibrinogen beta chain): score 0.30; CTD; 1 papers
- HBG1 (hemoglobin subunit gamma 1): score 0.30; CTD; 1 papers
- KCNJ4 (potassium inwardly rectifying channel subfamily J member 4): score 0.30; CTD; 1 papers
- MAP2 (microtubule associated protein 2): score 0.30; CTD; 1 papers
- CEACAM6 (CEA cell adhesion molecule 6): score 0.30; CTD; 1 papers
- NECTIN2 (nectin cell adhesion molecule 2): score 0.30; CTD; 1 papers
- RPL6 (ribosomal protein L6): score 0.30; CTD; 1 papers
- RPL23A (ribosomal protein L23a): score 0.30; CTD; 1 papers
- RPS8 (ribosomal protein S8): score 0.30; CTD; 1 papers
- TALDO1 (transaldolase 1): score 0.30; CTD; 1 papers
- RPL14 (ribosomal protein L14): score 0.30; CTD; 1 papers
- CNTNAP2 (contactin associated protein 2): score 0.30; CTD; 1 papers
- NCAPG2 (non-SMC condensin II complex subunit G2): score 0.30; CTD; 1 papers
- SLC30A10 (solute carrier family 30 member 10): score 0.30; CTD; 1 papers
- SLC2A14 (solute carrier family 2 member 14): score 0.30; CTD; 1 papers
- DRAXIN (dorsal inhibitory axon guidance protein): score 0.30; CTD; 1 papers
